Structure: peduncular pontine nucleus
Species: Mus musculus
Database: Alliance of Genome Resources curated wild-type expression
Identifier: EMAPA:35672
Parent terms: is a pontine nucleus; part of pons
Aspect: anatomical structure

Genes expressed here (6):
- Cygb (cytoglobin): (TS28, RNA in situ) PMID:16899760
- Socs2 (suppressor of cytokine signaling 2): (TS27, RNA in situ) PMID:10867663; (TS28, RNA in situ) PMID:10867663
- Slc29a4 (solute carrier family 29 (nucleoside transporters), member 4): (TS28, RNA in situ) PMID:17408864
- Ngb (neuroglobin): (TS28, RNA in situ) PMID:16899760
- Bsg (basigin): (TS28, RNA in situ) PMID:9572580
- Atp8a1 (ATPase phospholipid transporting 8A1): (TS28, RNA in situ) PMID:11015572
